Drug targets in DrugBank (Homo sapiens), drug, status and target genes

Omburtamab (status not stated): CD276
AVE9633 (status not stated): CD33
Vadastuximab talirine (status not stated): CD33
Otlertuzumab (status not stated): CD37
Daratumumab (approved): CD38
Isatuximab (approved): CD38
Mezagitamab (status not stated): CD38
Elranatamab (approved): CD3D, TNFRSF17
Glofitamab (approved): CD3D, MS4A1
Odronextamab (status not stated): CD3D, MS4A1
Talquetamab (approved): CD3D, GPRC5D
Tarlatamab (approved): CD3D, DLL3
Teclistamab (approved): CD3D, TNFRSF17
Epcoritamab (approved): CD3E, MS4A1
Mosunetuzumab (approved): CD3E, MS4A1
Teplizumab (approved): CD3E
Antithymocyte immunoglobulin (rabbit) (approved): CD4, ITGB3, FCGR2B, ITGAV, ITGB1, CD86, MR1, CD1A, ITGAL
Clenoliximab (status not stated): CD4
Ibalizumab (approved): CD4, CXCR4, CCR5
Dacetuzumab (status not stated): CD40
Lucatumumab (status not stated): CD40
Ruplizumab (status not stated): CD40LG
Bivatuzumab (status not stated): CD44
Chloramphenicol (approved, withdrawn): CD55
Cusatuzumab (status not stated): CD70
Polatuzumab vedotin (approved): CD79B
Galiximab (status not stated): CD80
Belatacept (approved): CD86, CD80
C31G (status not stated): CD9
1-Beta-Ribofuranosyl-1,3-Diazepinone (experimental): CDA
Cedazuridine (approved): CDA
Tetrahydrouridine (status not stated): CDA
Aminophosphonic acid-guanylate ester (experimental): CDC42
BMS-863233 (status not stated): CDC7
PHA-767491 (status not stated): CDC7
Simurosertib (status not stated): CDC7
FX06 (status not stated): CDH5
AG-24322 (status not stated): CDK1, CDK4, CDK2
AT-7519 (status not stated): CDK1, CDK2
Avotaciclib (status not stated): CDK1
